Organism: Homo sapiens
Source: miEAA, NPInter mature

microRNAs (1):
hsa-miR-106a-3p

microRNA set: RP11-429G19.2
